ZAP70 (zeta chain of T cell receptor associated protein kinase 70)
Homo sapiens, KEA3, Cheng.KSIN library

Content: kinase-substrate interactions compiled by Cheng and colleagues

Substrates (20):
ABI2, BCL3, CRY1, CTTN, DBNL, DUSP3, EPHB3, FGR, GAB2, HLCS, LAT, LCP2, MAPK14, MBNL3, MTA1, PRKACA, SH2B3, SHC1, TRAT1, WWP1
